GO term: propionate CoA-transferase activity
Species: Mus musculus
Database: Gene Ontology annotations
Description: Catalysis of the reaction: acetyl-CoA + propanoate = acetate + propanoyl-CoA.
Identifier: GO:0018729
Parent terms: is a CoA-transferase activity
Aspect: molecular function
Evidence codes: IDA direct assay

Genes annotated directly (1):
- Acsm3 (acyl-CoA synthetase medium-chain family member 3): enables, IDA PMID:11470804
